Organism: Homo sapiens
Source: Human Phenotype Ontology gene annotations

Genes with this phenotype in their diseases (27):
- DDR2 (discoidin domain receptor tyrosine kinase 2): warburg-cinotti syndrome (OMIM:618175)
- TACSTD2 (tumor associated calcium signal transducer 2): Gelatinous drop-like corneal dystrophy (ORPHA:98957, frequent)
- SEC24C (SEC24 homolog C, COPII component): 22q11.2 deletion syndrome (ORPHA:567, frequent)
- ARVCF (ARVCF delta catenin family member): 22q11.2 deletion syndrome (ORPHA:567, frequent)
- COL4A1 (collagen type IV alpha 1 chain): brain small vessel disease 1 with or without ocular anomalies (OMIM:175780, very rare)
- ERCC2 (ERCC excision repair 2, TFIIH core complex helicase subunit): xeroderma pigmentosum group D (OMIM:278730, occasional)
- COMT (catechol-O-methyltransferase): 22q11.2 deletion syndrome (ORPHA:567, frequent)
- GJB2 (gap junction protein beta 2): KID syndrome (ORPHA:477, very frequent)
- SREBF1 (sterol regulatory element binding transcription factor 1): hereditary mucoepithelial dysplasia (OMIM:158310)
- UFD1 (ubiquitin recognition factor in ER associated degradation 1): 22q11.2 deletion syndrome (ORPHA:567, frequent)
- HIRA (histone cell cycle regulator): 22q11.2 deletion syndrome (ORPHA:567, frequent)
- NLRP1 (NLR family pyrin domain containing 1): autoinflammation with arthritis and dyskeratosis (OMIM:617388, 1/3); corneal intraepithelial dyskeratosis-palmoplantar hyperkeratosis-laryngeal dyskeratosis syndrome (OMIM:615225, 1/1)
- GJB6 (gap junction protein beta 6): KID syndrome (ORPHA:477, very frequent)
- PAX6 (paired box 6): Isolated aniridia (ORPHA:250923, frequent); Autosomal dominant keratitis (ORPHA:2334, frequent); aniridia 1 (OMIM:106210, 5/10)
- TRIM44 (TRIM family member 44): Isolated aniridia (ORPHA:250923, frequent)
- FOXC1 (forkhead box C1): Isolated aniridia (ORPHA:250923, frequent)
- GP1BB (glycoprotein Ib platelet subunit beta): 22q11.2 deletion syndrome (ORPHA:567, frequent)
- TBX1 (T-box transcription factor 1): 22q11.2 deletion syndrome (ORPHA:567, frequent)
- FGFR3 (fibroblast growth factor receptor 3): Lacrimoauriculodentodigital syndrome (ORPHA:2363, occasional)
- NGLY1 (N-glycanase 1): Alacrimia-choreoathetosis-liver dysfunction syndrome (ORPHA:404454, very rare)
- FGFR2 (fibroblast growth factor receptor 2): Lacrimoauriculodentodigital syndrome (ORPHA:2363, occasional)
- WT1 (WT1 transcription factor): aniridia 1 (OMIM:106210, 5/10)
- FGF10 (fibroblast growth factor 10): Lacrimoauriculodentodigital syndrome (ORPHA:2363, occasional)
- RREB1 (ras responsive element binding protein 1): 22q11.2 deletion syndrome (ORPHA:567, frequent)
- CYP1B1 (cytochrome P450 family 1 subfamily B member 1): anterior segment dysgenesis 6 (OMIM:617315)
- JMJD1C (jumonji domain containing 1C): 22q11.2 deletion syndrome (ORPHA:567, frequent)
- MBTPS2 (membrane bound transcription factor peptidase, site 2): IFAP syndrome 1, with or without BRESHECK syndrome (OMIM:308205, 1/13)

Phenotype: Corneal neovascularization
Ingrowth of new blood vessels into the cornea.
Identifier: HP:0011496
Synonyms: Corneal neovascularisation; Corneal vascularization; Limbal neovascularization; New blood vessel formation in cornea
Parent terms: is a Abnormal cornea morphology
